# Fludiazepam

Organism: Homo sapiens
Source: Harmonizome dataset DrugBank Drug Targets
Set type: drug
Association: protein-drug associations by manual literature curation
Measurement: association by literature curation

A 1,4-benzodiazepinone that has formula C16H12ClFN2O. (Chemical Entities of Biological Interest Ontology, CHEBI_31618)

Genes (16):
GABRA1, GABRA2, GABRA3, GABRA5, GABRB1, GABRB2, GABRB3, GABRD, GABRE, GABRG1, GABRG2, GABRG3, GABRP, GABRR1, GABRR2, GABRR3

Link: http://www.drugbank.ca/drugs/DB01567
